Macf1 (microtubule-actin crosslinking factor 1)
Mus musculus, ChIP-Atlas target genes

Method: ChIP-seq peaks within 1 kb of the transcription start site, averaged over public experiments; at most 1,000 genes are listed

Genes ranked by mean peak score (39):
Sfi1 Gm51573 Dux Gm21190 Twsg1 Zfhx4 Atp11b Fkbp5 Ankrd50 Bod1 Rnf146 Sgms2 Frs2 Top1 Rnf8 Fem1a Fads1 Dtnb Stau1 Rnf19a C1galt1 Adarb1 Zranb1 Vopp1 E130308A19Rik
Cep135 Abhd17b 1110059E24Rik Zfp706 Pcgf5 Sav1 Trim39 Tjp2 Ahr Dnajc21 Rap1b Lemd2 Rufy3 Lpin2
